# leukocyte differentiation

Organism: Danio rerio
Source: Gene Ontology annotations
Aspect: biological process
Evidence codes: IBA biological aspect of ancestor; IMP mutant phenotype

The process in which a relatively unspecialized hemopoietic precursor cell acquires the specialized features of a leukocyte. A leukocyte is an achromatic cell of the myeloid or lymphoid lineages capable of ameboid movement, found in blood or other tissue.

Genes annotated directly (2):
- ak2 (adenylate kinase 2): acts upstream of or within, IMP PMID:19043417
- tox (thymocyte selection-associated high mobility group box): involved in, IBA

Further genes annotated to more specific terms (65):
gpr183a, wasla, ptger4a, agtpbp1, jak3, batf, runx1, eps15l1b, usb1, pak1, cd79b, rabl3, xpr1b, chd7, kita, kitb, ncoa2, spi1b, tnfrsf11a, akap10, smarcd2, csf1ra, si:ch73-40a2.1, jak1, pak4,
gemin5, il7r, srp54, upf1, slc39a6, ada2b, sumf1, snapc3, relb, csf1rb, jagn1b, jagn1a, cd79a, zbtb11, rag2, efna2a, rag1, chtf18, slc39a7, stat5a, cftr, nlrc3l, csf3a, irf2bp2a, nrros,
rpl10a, ikzf1, dnmt1, sart3, srpra, ncor1, tyrobp, slc7a7, satb1b, prkdc, lsm8, cfap251, tcta, pir, sbds

Identifier: GO:0002521
Synonyms: immune cell differentiation; leucocyte differentiation
Parent terms: is a cell differentiation; part of hemopoiesis
Child terms with annotated genes: myeloid leukocyte differentiation (33); mononuclear cell differentiation (46)
